positive regulation of nucleic acid-templated transcription
Homo sapiens, miEAA, miRPathDB GO Biological process mature

microRNAs (179):
hsa-let-7a-3p, hsa-let-7b-3p, hsa-let-7b-5p, hsa-let-7c-3p, hsa-let-7c-5p, hsa-let-7f-1-3p, hsa-let-7f-2-3p, hsa-let-7g-3p, hsa-miR-100-5p, hsa-miR-101-3p, hsa-miR-103a-3p, hsa-miR-106a-5p, hsa-miR-106b-5p, hsa-miR-107, hsa-miR-10b-5p, hsa-miR-1179, hsa-miR-1181, hsa-miR-1185-1-3p, hsa-miR-1185-2-3p, hsa-miR-1207-5p, hsa-miR-125a-5p, hsa-miR-125b-5p, hsa-miR-126-3p, hsa-miR-1277-5p, hsa-miR-128-1-5p,
hsa-miR-128-3p, hsa-miR-1296-5p, hsa-miR-130a-3p, hsa-miR-130b-3p, hsa-miR-133a-3p, hsa-miR-133b, hsa-miR-135a-5p, hsa-miR-135b-5p, hsa-miR-138-5p, hsa-miR-139-5p, hsa-miR-140-5p, hsa-miR-141-3p, hsa-miR-143-3p, hsa-miR-144-3p, hsa-miR-145-5p, hsa-miR-146a-5p, hsa-miR-146b-5p, hsa-miR-148a-3p, hsa-miR-149-5p, hsa-miR-153-3p, hsa-miR-155-3p, hsa-miR-155-5p, hsa-miR-15a-5p, hsa-miR-15b-5p, hsa-miR-17-3p,
hsa-miR-17-5p, hsa-miR-181a-5p, hsa-miR-181b-5p, hsa-miR-182-5p, hsa-miR-184, hsa-miR-185-5p, hsa-miR-18a-5p, hsa-miR-1908-3p, hsa-miR-190a-3p, hsa-miR-195-5p, hsa-miR-196b-5p, hsa-miR-198, hsa-miR-199a-3p, hsa-miR-199a-5p, hsa-miR-19a-3p, hsa-miR-19b-3p, hsa-miR-200a-3p, hsa-miR-200a-5p, hsa-miR-200b-3p, hsa-miR-200c-3p, hsa-miR-203a-3p, hsa-miR-204-5p, hsa-miR-205-5p, hsa-miR-206, hsa-miR-20a-5p,
hsa-miR-20b-5p, hsa-miR-21-5p, hsa-miR-212-3p, hsa-miR-214-3p, hsa-miR-218-5p, hsa-miR-219a-5p, hsa-miR-22-3p, hsa-miR-221-3p, hsa-miR-223-3p, hsa-miR-2277-5p, hsa-miR-23a-3p, hsa-miR-23b-3p, hsa-miR-26a-5p, hsa-miR-27a-3p, hsa-miR-27b-3p, hsa-miR-29a-3p, hsa-miR-29b-3p, hsa-miR-29c-3p, hsa-miR-300, hsa-miR-302a-5p, hsa-miR-302b-5p, hsa-miR-302d-5p, hsa-miR-30b-5p, hsa-miR-30c-5p, hsa-miR-30d-5p,
hsa-miR-31-5p, hsa-miR-3153, hsa-miR-3175, hsa-miR-3177-3p, hsa-miR-320c, hsa-miR-324-5p, hsa-miR-326, hsa-miR-328-5p, hsa-miR-33a-5p, hsa-miR-33b-5p, hsa-miR-34a-3p, hsa-miR-34a-5p, hsa-miR-34b-5p, hsa-miR-34c-5p, hsa-miR-365a-3p, hsa-miR-378a-3p, hsa-miR-378b, hsa-miR-378c, hsa-miR-381-3p, hsa-miR-410-3p, hsa-miR-422a, hsa-miR-423-5p, hsa-miR-424-5p, hsa-miR-425-3p, hsa-miR-4278,
hsa-miR-429, hsa-miR-4467, hsa-miR-451a, hsa-miR-452-5p, hsa-miR-4675, hsa-miR-4700-5p, hsa-miR-4720-3p, hsa-miR-4741, hsa-miR-4761-3p, hsa-miR-4763-3p, hsa-miR-4804-3p, hsa-miR-486-3p, hsa-miR-491-5p, hsa-miR-494-3p, hsa-miR-495-3p, hsa-miR-497-5p, hsa-miR-5011-5p, hsa-miR-503-5p, hsa-miR-505-3p, hsa-miR-519a-3p, hsa-miR-519c-3p, hsa-miR-524-5p, hsa-miR-543, hsa-miR-548at-5p, hsa-miR-548l,
hsa-miR-5692a, hsa-miR-574-3p, hsa-miR-590-5p, hsa-miR-604, hsa-miR-6083, hsa-miR-615-3p, hsa-miR-624-3p, hsa-miR-625-5p, hsa-miR-6733-5p, hsa-miR-6739-5p, hsa-miR-675-5p, hsa-miR-6789-5p, hsa-miR-6813-5p, hsa-miR-6820-5p, hsa-miR-6838-5p, hsa-miR-6853-5p, hsa-miR-6885-5p, hsa-miR-744-5p, hsa-miR-762, hsa-miR-8485, hsa-miR-9-3p, hsa-miR-9-5p, hsa-miR-92a-1-5p, hsa-miR-92a-2-5p, hsa-miR-93-5p,
hsa-miR-95-5p, hsa-miR-98-3p, hsa-miR-98-5p, hsa-miR-99a-5p
